Factor: CRTC1 (CREB regulated transcription coactivator 1)
Species: Homo sapiens
Database: ChIP-Atlas target genes
Method: ChIP-seq peaks within 1 kb of the transcription start site, averaged over public experiments; at most 1,000 genes are listed

Genes ranked by mean peak score (1000):
UBAC1, SSNA1, ANAPC2, NOC4L, DDX51, USP36, CCNL1, GTF2IRD2B, SRRM2, HOMER1, SF3B6, FAM228B, CCAR2, PRPF4, CDC26, OPA3, AHI1, YWHAZ, CCNI, CYCS, RNF139, BDP1, GTF2IRD2, RRM1, CCDC59,
NDC80, METTL4, TRMO, RANBP2, CHMP7, CWC25, BIRC2, YTHDC1, PCID2, CUL4A, RLF, ING3, ZNF23, ZNF335, UBR4, DNAJC27, TCF3, DCP1A, HES4, RPS6KB2, MAPK8IP3, UFSP2, ZNF76, C1orf74, RPL21,
AP5S1, SLC25A3, TSSC4, DLG4, PDE4A, FEM1A, ZSWIM7, TTC19, NAF1, HINT3, C9orf72, CDC42, RBM42, CDK11B, ARIH1, JOSD1, THRAP3, SRRD, HPS4, AP2B1, ZNF547, TRAPPC2B, ADO, RNF7, RSL1D1,
TMEM222, PRMT9, LENG8, BOD1L1, MRM3, GLOD4, ZSCAN18, B3GALNT2, NR4A3, TFRC, SNX5, MGME1, ARF4, RNF166, CTU2, ESYT2, QTRT2, CCDC191, ATAD3A, NUMA1, LRTOMT, PCNX4, RNPS1, COQ7, RPL9,
LIAS, GZF1, ALG13, CTDP1, STARD3NL, PPIL4, ZNF891, ZNF10, SSU72, ZNF331, RALGAPA1, WDR81, MYL5, ATP5ME, TMEM198, CHPF, RCE1, PDE7A, COMMD1, CCT4, RPIA, LSM10, ZBTB11, TBL3, RNMT,
MIMS1, SCAF1, TSLIG2, GARIN5A, EMC10, PTP4A1, RPL3, CDC5L, CLPB, CCP110, RBBP6, NUP214, ZBED8L, PUM3, DHDDS, TM9SF4, RAB5IF, NAGK, CYSTM1, HPS5, GTF2H1, JUND, EIF4A1, WDR18, UBE2V2,
TMF1, MAGOHB, ZSCAN23, METTL25B, ISG20L2, ATP1B3, TRMT44, ACOX3, OGDH, SMN2, SMN1, CAMTA1, RPA2, IMPDH2, COPS8, MTBP, MRPL13, DDX49, COPE, ATG16L1, H3-3B, PHOSPHO2, CFAP210, AHCYL1, FAM131A,
ZNF140, DHX40, UQCC4, CSTF1, AURKA, H4C5, RIC8B, TUFM, SH2B1, ACAD9, SELENOK, APTX, PRKAR1A, ILF3, PER1, NUP153, EEF2, GALNT11, YME1L1, TSPYL4, FANCD2, DSE, NFX1, FOS, CALM2,
SYT5, MRPL55, ST7, CCNT1, CNTROB, MAPK1IP1L, ZNF165, GPAM, RPS13, RFX1, CCDC86, BLOC1S6, ZNF589, GTF2H3, EIF2B1, NUDT18, EFCAB14, PACRGL, ENDOV, PGAP2, MVD, NEK10, CCNH, VGF, WHR1,
DXO, MAPKAPK5, SCNM1, LYSMD1, IFT52, RANBP6, PMF1-BGLAP, PMF1, MFN2, JOSD2, DLD, ABHD16A, MTHFSD, EIF4A3, POLR2M, LUC7L2, FMC1-LUC7L2, FMC1, CACYBP, MORF4L2, CSTF2T, PSMC4, CLK1, POLR1F, NBEAL1,
NR1H2, YWHAQ, RBM23, IFT172, NMNAT1, LZIC, POMZP3, SOS1, THOC1, CARNMT1, XRCC2, RPS29, RAB11FIP3, DDX19A, MAP3K13, ZNF426, CREM, MED20, BYSL, CBR4, UTP11, RBM18, MRRF, ZFPL1, TPT1,
PEX11G, CDCA5, GOLPH3, RPS8, ZNF593, C1orf232, RNF44, CMSS1, ATP5MC1, WARS2, PARD6A, HIRIP3, ACD, STAT3, SF3A1, CCDC157, POT1, NOLC1, ING4, ZNF628, RBM12, CPNE1, PAN2, UBN1, GLYR1,
PPP1R15A, SKIC2, NELFE, TMEM175, GAK, EIF1, TOR1AIP1, TIMM10B, ARFIP2, AASDH, PPP1R15B, RHBDD1, GTF2F2, EOLA2, DDX42, CCDC47, STX4, STRAP, PEF1, TRMT5, SLC38A6, FBXL18, SEC61B, PPP1R12C, ALG2,
SLC10A7, MDN1, BCAS2, NR6A1, SLC25A36, PES1, NRBF2, POLD3, HNRNPA0, MAP2K1, NOP53, FDXACB1, CFAP68, PARP2, HAUS5, ATP9B, NUP133, C1D, FAM220A, ZZEF1, CYB5D2, KIF2C, CAMK2D, CALCOCO1, TCAIM,
SERP1, EIF2A, UBE2Q1, NDUFV1, INTS12, GSTCD, RMDN3, MAPK10, DDX18, THAP5, EXO1, DNAJB9, ADIPOR2, LOC390877, GTF2F1, GART, NUDT15, CXXC1, STAU1, DDX27, MVK, NSMF, PRPF38A, ORC1, FDPS,
ZNF875, ZFYVE27, TP53BP1, PPP2R3B, ORMDL3, KIFC1, CHGB, UBAP1, ZSCAN21, MZF1, BTBD9, DDX10, NRDC, ZDHHC7, TUBGCP6, PAPOLA, SPATA2, PBRM1, GNL3, UBC, SRSF11, LRRC40, PPP2CA, PITPNA, ETNK1,
EOLA1, SIK3, MIB2, RPS28, OXSR1, NDUFA7, GUK1, DNAJC25-GNG10, DNAJC25, POGZ, UBA52, TNFAIP1, IFT20, RPP14, HTD2, CELF6, RFC3, HNRNPDL, ENOPH1, TSC22D2, RPL34, AARSD1, TMEM127, RNASEH1, PPIG,
HECA, CIAO1, NOP9, DHRS1, ZFAND2A, UMPS, PIP4P1, SETD3, CCNK, SLC30A5, UBAP2L, MTURN, LTAP1, PLEKHB2, MAGOH, KIF15, KIAA1143, HSPA13, NOP58, ATF1, FAM76B, CEP57, ARF1, NOAZFP, CRELD1,
ADPGK, SPTY2D1, ZBTB37, TBC1D22A, HSPA4, RNF187, MCM10, COQ5, DUSP3, TXNL1, PPP4R3A, CKS2, BTG1, CDIP1, MRPL21, IGHMBP2, SIDT2, N4BP1, VPS37B, SF1, XRCC6, DESI1, NR4A1, AMN1, PMVK,
HNRNPA3, CLTC, SNRPG, HSD17B7, LARS1, RACGAP1, LSG1, TUT1, KCNAB2, ICE1, HSPA9, ZNF565, ZNF146, SPTLC1, IRF2BPL, SRPRA, NELFA, PNPLA8, COX18, MATCAP1, TTC13, IDI1, TMEM259, COQ2, ZNF839,
GBA1, SYN1, YTHDC2, ZNG1E, ELP1, ABITRAM, PRCC, POLR1H, EXOC6B, DHX36, ZNG1C, ATL2, SENP2, GPCPD1, SECISBP2, HMGCR, HEXIM2, AP1G1, HSPE1-MOB4, HSPE1, HSPD1, EEF1A1, THADA, RPL27, P4HB,
ARMC5, PPP1R12B, UCHL5, RO60, IRF2BP1, HERPUD1, ZNG1F, SIVA1, ZNF571, ZNF540, TSTD2, NCBP1, RPS5, PPP1R11, ZC3H3, RPS11, MLH1, EPM2AIP1, ZGRF1, TRIAP1, MTRNR2L2, LARP7, GTF2B, ZNRD2, TBC1D17,
SLC6A15, AKT1S1, GUF1, PTPRN, ZER1, RBM7, CCDC184, C11orf71, UBE2S, ID1, RPS27, SPHK2, RPL18, PCBP2, SRRM1, CDC37L1, STXBP3, EIF4B, CSTF3, TMUB2, IWS1, TTC1, NUP155, DCTN4, TBC1D32,
MCAT, BICD2, SLC39A9, ETV3, ERH, SRSF3, RAB6A, WTAP, SOD2, ZNF576, TXN2, IRGQ, TRIM39, MLF1, ZNF721, PIGG, GPR108, GOLGA5, C5orf15, TAF2, XAB2, GPS2, BRD2, RAB8A, DNAJB6,
GNE, RABGEF1, XPNPEP3, ST13, BNIP3L, LAMP1, CYP51A1, BOD1, USP42, ZNF143, SCLT1, ERGIC2, C4orf33, KMT5C, KATNIP, GTF3C1, ZCCHC9, CCDC13, CBX8, ZNF394, WDR90, USP48, FADS2, FADS1, LCLAT1,
PDE6D, COPS7B, AOPEP, NSMCE3, BBS7, GEMIN8, MMACHC, CCDC163, KAT5, ERLIN2, CCDC107, DDX50, CLCN3, SDHB, OXNAD1, DPH3, ZNF25, HNRNPUL1, WFDC3, DNTTIP1, RPLP2, PRRC2C, ERCC5, TTC16, TRMT61B,
PTRH1, GTPBP10, DDX41, PSPH, CCT6A, MANBAL, FAM174A, RAD23A, AKIRIN1, WSB1, ZBTB49, LYAR, UQCRB, RNF40, MCL1, CFAP119, KICS2, SF3B5, ST7L, CAPZA1, NDUFA5, SPATA7, FBXW7, MAD2L1BP, TARBP2,
FOSB, RAB3A, SEC23B, KXD1, SPAG4, HERPUD2, IFRD2, PPAN-P2RY11, PPAN, RING1, TEAD1, TRMT2A, TMED2, RANBP1, C12orf43, PPP5D1P, PABPC1, CALM3, BRMS1, RTRAF, NARS2, CRK, HIBADH, EMD, DNTTIP2,
YTHDF3, SEC62, MAP3K2, RPL13A, GPBP1, ADGRG1, BRAF, TMEM147, TMEM230, SUV39H2, UNK, TMEM183A, DDX5, ZNF274, ZNF548, NXF1, NCALD, NAT10, ZNF444, SEC31A, DLX6, PSTK, GHITM, WDR53, USP8,
FBXO45, USP9X, CDC37, NUDT2, KIF24, ZNF527, FBXO33, S100A13, CHTOP, MATCAP2, TM9SF1, SEC22B, PAF1, COXFA4L2, RRP1, NSRP1, MYNN, AURKAIP1, ZNF644, MRPL12, DYNLT2, SAR1A, GTPBP2, ERMARD, TRMT10A,
MTTP, HNRNPA2B1, CBX3, C2orf69, PFDN2, NIT1, CRNKL1, CFAP61, SPOP, CENPE, CHMP1B, M6PR, KLRG1, RBM22, GCC1, TTC21A, GORASP1, SIK1B, SIK1, NRL, FAM156B, FAM156A, DCAF11, CXADR, ZNF460,
MED4, SERINC3, FZR1, CCDC174, R3HDM2, H4C8, PPM1A, PLAA, IFT74, TMEM101, TMEM128, FAM149B1, ECD, PCNX3, NUFIP2, FAM234A, SNX17, EIF2B4, CWF19L1, HDAC6, CAND1, NDEL1, GPSM3, PCNA, INPP5K,
PSME3, ATAD3B, SLC45A1, SPAST, DYNC2LI1, PCNP, COQ10B, ZFAND5, PPME1, MED30, C2CD3, SRFBP1, ZBTB40, NUP42, USP19, UQCRQ, GDF9, SNRPB2, LANCL2, TZMP1, SDHC, PNPLA6, WDR4, ZNF2, DYRK1A,
DUS3L, ZBTB21, OSBP, BEX1, THAP9, TLE4, ABCF2, TAF13, LOC114841035, FKBP2, FBXW2, GAN, FBXO34, ELOC, WDR75, TRA2A, RAB11B, ZNF543, PURB, ADAT1, RAD18, WIPF2, RPL14, UVSSA, IBA57,
GNB1, GEMIN6, ELOVL5, SFXN3, PRR3, FCF1, AREL1, PDE8A, CIAO2B, CES2, WASHC3, RPL5, TCTN3, CDK11A, CSNK1G2, CEP15, ZNF121, MRPS18C, HELQ, RNASEH2A, IFT57, GARS1, MACO1, AP1AR, IFRD1,
PPP6C, ZBTB48, EPN1, LMLN, DRC9, MTREX, LMTK2, DHX29, SIRT2, NFKBIB, ZNF213, RUNDC1, PTGES3L-AARSD1, PTGES3L, SPRING1, RNFT2, WDR45B, GGA1, BRF2, STX18, NKRF, LDAH, APPBP2, SUPT5H, RER1,
MORN1, SH3GL2, ZNF561, SLC31A1, FKBP15, NUP58, NDUFB5, MRPL47, UBR1, SRP19, CHMP3, HEMK1, OVCA2, OTUD6B, DCUN1D5, MAN1B1, NAPA, SLC30A6, LTV1, RNF138, DIABLO, TRAK1, PDE4D, ANGEL1, RTF2,
DEPDC1B, AMER2, ATP6V0D1, EIF3CL, EIF3C, PPM1D, SPRYD4, SLC35A4, SAP18, ETF1, APBB3, SOX6, C11orf58, LRRC59, FBXO8, CEP44, SHOC2, BBIP1, MRPS15, SPAG9, RPS3, ZNF438, IPO11, GLYCTK, WDR62,
THAP8, UFL1, TYW2, SEC24C, SLC25A32, DCAF13, COPB2, TM2D2, ADAM9, PRKRIP1, TTC3, PIGP, FAM76A, PRC1, IL10RA, RPS2, MNT, KAT7, CHMP4B, B4GALNT4, RNF141, POLR3D, ODF2L, PDAP1, BUD31,
NECAP1, NCAPH2, LMF2, KMT2D, TAF10, TUBB2A, MTRNR2L8, GID4, ATPAF2, PRUNE1, MINDY1, TFPT, PRPF31, LUC7L, TSNAX, PAK1, TOP1, RPS21, SYNCRIP, SPATC1L, UBFD1, EARS2, TMTC4, LYRM1, HNRNPL
